Organism: Homo sapiens
Source: MSigDB 2026.2.Hs, WikiPathways

Members (73):
- FAS (Fas cell surface death receptor)
- GADD45A (growth arrest and DNA damage inducible alpha)
- PML (PML nuclear body scaffold)
- CDC25A (cell division cycle 25A)
- BAX (BCL2 associated X, apoptosis regulator)
- H2AX (H2A.X variant histone)
- TLK1 (tousled like kinase 1)
- TLK2 (tousled like kinase 2)
- SFN (stratifin)
- MIR24-1 (microRNA 24-1)
- CCNB1 (cyclin B1)
- CYCS (cytochrome c, somatic)
- APAF1 (apoptotic peptidase activating factor 1)
- RAD51 (RAD51 recombinase)
- SESN1 (sestrin 1)
- CCNB2 (cyclin B2)
- NBN (nibrin)
- TP53AIP1 (tumor protein p53 regulated apoptosis inducing protein 1)
- PMAIP1 (phorbol-12-myristate-13-acetate-induced protein 1)
- BID (BH3 interacting domain death agonist)
- CASP3 (caspase 3)
- RAD9A (RAD9 checkpoint clamp component A)
- DDB2 (damage specific DNA binding protein 2)
- MDM2 (MDM2 proto-oncogene)
- CCNB3 (cyclin B3)
- RB1 (RB transcriptional corepressor 1)
- RRM2B (ribonucleotide reductase regulatory TP53 inducible subunit M2B)
- FANCD2 (FA complementation group D2)
- BBC3 (BCL2 binding component 3)
- PIDD1 (p53-induced death domain protein 1)
- ATR (ATR checkpoint kinase)
- MIR145 (microRNA 145)
- GADD45G (growth arrest and DNA damage inducible gamma)
- MIR15A (microRNA 15a)
- CREB1 (cAMP responsive element binding protein 1)
- E2F1 (E2F transcription factor 1)
- RAD1 (RAD1 checkpoint DNA exonuclease)
- RAD17 (RAD17 checkpoint clamp loader component)
- RFC1 (replication factor C subunit 1)
- ATM (ATM serine/threonine kinase)
- CCNE2 (cyclin E2)
- CDK5 (cyclin dependent kinase 5)
- CDKN1A (cyclin dependent kinase inhibitor 1A)
- RPA2 (replication protein A2)
- CDK4 (cyclin dependent kinase 4)
- TNFRSF10B (TNF receptor superfamily member 10b)
- MYC (MYC proto-oncogene, bHLH transcription factor)
- CHEK1 (checkpoint kinase 1)
- CCNE1 (cyclin E1)
- SMC1A (structural maintenance of chromosomes 1A)
- CASP8 (caspase 8)
- CCND3 (cyclin D3)
- GADD45B (growth arrest and DNA damage inducible beta)
- ATRIP (ATR interacting protein)
- PRKDC (protein kinase, DNA-activated, catalytic subunit)
- CCND1 (cyclin D1)
- BRCA1 (BRCA1 DNA repair associated)
- CASP9 (caspase 9)
- CDKN1B (cyclin dependent kinase inhibitor 1B)
- CDK1 (cyclin dependent kinase 1)
- MIR20A (microRNA 20a)
- RAD50 (RAD50 double strand break repair protein)
- ABL1 (ABL proto-oncogene 1, non-receptor tyrosine kinase)
- RAD52 (RAD52 DNA repair protein)
- CDK6 (cyclin dependent kinase 6)
- HUS1B (HUS1 checkpoint clamp component B)
- TP53 (tumor protein p53)
- CCNG1 (cyclin G1)
- CDK2 (cyclin dependent kinase 2)
- CCND2 (cyclin D2)
- MRE11 (MRE11 double strand break repair nuclease)
- CHEK2 (checkpoint kinase 2)
- CDC25C (cell division cycle 25C)

Set: WP_MIRNA_REGULATION_OF_DNA_DAMAGE_RESPONSE
miRNA regulation of DNA damage response
Exact source: WP1530
